LMO2 (LIM domain only 2)
Homo sapiens, TransmiR v3, ChIP-seq

Level 1: binding at a predicted promoter (89):
- hsa-mir-10396a
- hsa-mir-11400
- hsa-mir-1200
- hsa-mir-12136
- hsa-mir-1229
- hsa-mir-1231
- hsa-mir-150
- hsa-mir-191
- hsa-mir-195
- hsa-mir-1976
- hsa-mir-2277
- hsa-mir-23a
- hsa-mir-24-2
- hsa-mir-27a
- hsa-mir-2861
- hsa-mir-3137
- hsa-mir-3171
- hsa-mir-3186
- hsa-mir-320b-2
- hsa-mir-320e
- hsa-mir-3605
- hsa-mir-3648-2
- hsa-mir-3679
- hsa-mir-3908
- hsa-mir-3934
- hsa-mir-3945
- hsa-mir-3960
- hsa-mir-3977
- hsa-mir-425
- hsa-mir-4276
- hsa-mir-4304
- hsa-mir-4310
- hsa-mir-4316
- hsa-mir-4420
- hsa-mir-4425
- hsa-mir-4437
- hsa-mir-4439
- hsa-mir-4457
- hsa-mir-4487
- hsa-mir-4489
- hsa-mir-4497
- hsa-mir-4505
- hsa-mir-4507
- hsa-mir-4537
- hsa-mir-4538
- hsa-mir-4539
- hsa-mir-4632
- hsa-mir-4645
- hsa-mir-4648
- hsa-mir-4672
- hsa-mir-4688
- hsa-mir-4736
- hsa-mir-4772
- hsa-mir-4791
- hsa-mir-4796
- hsa-mir-497
- hsa-mir-5093
- hsa-mir-5191
- hsa-mir-548aa-2
- hsa-mir-548b
- hsa-mir-548o
- hsa-mir-5584
- hsa-mir-568
- hsa-mir-5696
- hsa-mir-5698
- hsa-mir-5787
- hsa-mir-582
- hsa-mir-596
- hsa-mir-6077
- hsa-mir-6080
- hsa-mir-6125
- hsa-mir-650
- hsa-mir-6504
- hsa-mir-6513
- hsa-mir-6515
- hsa-mir-6516
- hsa-mir-661
- hsa-mir-6741
- hsa-mir-6753
- hsa-mir-6819
- hsa-mir-6832
- hsa-mir-6835
- hsa-mir-7159
- hsa-mir-7846
- hsa-mir-7849
- hsa-mir-7852
- hsa-mir-7854
- hsa-mir-8065
- hsa-mir-874

Level 2: binding at a promoter supported by high-throughput data (25):
hsa-mir-126, hsa-mir-142, hsa-mir-146a, hsa-mir-199b, hsa-mir-223, hsa-mir-30c-1, hsa-mir-30e, hsa-mir-3142, hsa-mir-3154, hsa-mir-3157, hsa-mir-3162, hsa-mir-3690-1, hsa-mir-3940, hsa-mir-4485, hsa-mir-4644, hsa-mir-4677, hsa-mir-4748, hsa-mir-628, hsa-mir-638, hsa-mir-6771, hsa-mir-6793, hsa-mir-6847, hsa-mir-6869, hsa-mir-6874, hsa-mir-7848
